Organism: Canis lupus familiaris
Source: Gene Ontology annotations
Aspect: molecular function
Evidence codes: IEA electronic annotation

Genes annotated directly (1):
- DHRSX: enables, IEA

GO term: polyprenol dehydrogenase (NAD+) activity
Catalysis of the reaction: a di-trans,poly-cis-polyprenol + NAD+ = a di-trans,poly-cis-polyprenal + NADH + H+.
Identifier: GO:0160196
Parent terms: is a oxidoreductase activity, acting on the CH-CH group of donors, NAD or NADP as acceptor
